Organism: Homo sapiens
Source: Orphanet rare diseases and associated genes

Associated genes (1):
- KLHL9 (kelch like family member 9): disease-causing germline mutation(s), PMID:20554658

Disease: KLHL9-related early-onset distal myopathy
KLHL9-related early-onset distal myopathy is a rare, genetic distal myopathy characterized by slowly progressive distal limb muscle weakness and atrophy (beginning with anterior tibial muscle involvement followed by the intrinsic hand muscles) in association with reduced sensation in a stocking-glove distribution. Patients present with high stepping gait, ankle areflexia and contractures in the first to second decade of life, associated with marked ankle extensor muscle atrophy; later proximal muscle involvement is moderate and ambulation is preserved throughout the life.
Identifier: ORPHA:399081
Parent terms: is a Autosomal dominant distal myopathy
